# cellular response to growth hormone stimulus

Organism: Rattus norvegicus
Source: Gene Ontology annotations
Aspect: biological process
Evidence codes: IEP expression pattern

Any process that results in a change in state or activity of a cell (in terms of movement, secretion, enzyme production, gene expression, etc.) as a result of a growth hormone stimulus. Growth hormone is a peptide hormone that binds to the growth hormone receptor and stimulates growth.

Genes annotated directly (8):
- Ccnd2 (cyclin D2): involved in, IEP PMID:12586844
- Igfals (insulin-like growth factor binding protein, acid labile subunit): involved in, IEP PMID:9473516
- Myc (MYC proto-oncogene, bHLH transcription factor): involved in, IEP PMID:11550711
- Orm1 (orosomucoid 1): involved in, IEP PMID:9862866
- Shoc2 (SHOC2 leucine-rich repeat scaffold protein): involved in, IEP PMID:15300589
- Star (steroidogenic acute regulatory protein): involved in, IEP PMID:10098503
- Ugt2b1 (UDP glucuronosyltransferase 2 family, polypeptide B1): involved in, IEP PMID:10100302
- Ugt2b15 (UDP glucuronosyltransferase family 2 member B15): involved in, IEP PMID:10100302

Further genes annotated to more specific terms (17):
A1bg, A1bgl1, Gh1, Ghr, Igf1, Jak1, Jak2, Jak3, Pik3r1, Ptk2, Pxn, Socs2, Stat3, Stat5a, Stat5b, Stat6, Tyk2

Identifier: GO:0071378
Parent terms: is a response to growth hormone; is a cellular response to peptide hormone stimulus
Child terms with annotated genes: growth hormone receptor signaling pathway (17)
